Organism: Homo sapiens
Source: Enrichr library Rummagene transcription factors
Set type: gene sets mined from supplementary tables of open-access papers
Resource: https://rummagene.com/

Genes (93):
- ADSS2 (adenylosuccinate synthase 2)
- ARFRP1 (ARF related protein 1)
- BCL2L1 (BCL2 like 1)
- CAMK1 (calcium/calmodulin dependent protein kinase I)
- CD36 (CD36 molecule (CD36 blood group))
- CHORDC1 (cysteine and histidine rich domain containing 1)
- CITED2 (Cbp/p300 interacting transactivator with ED-rich tail 2)
- CKB (creatine kinase B)
- CYRIB (CYFIP related Rac1 interactor B)
- EFNA2 (ephrin A2)
- EMP2 (epithelial membrane protein 2)
- FAM20C (FAM20C golgi associated secretory pathway kinase)
- FCF1 (FCF1 rRNA-processing protein)
- FERD3L (Fer3 like bHLH transcription factor)
- FKBP1A (FKBP prolyl isomerase 1A)
- FKBP1C (FKBP prolyl isomerase family member 1C)
- FMC1 (formation of mitochondrial complex V assembly factor 1)
- FMC1-LUC7L2 (FMC1-LUC7L2 readthrough)
- FOXI3 (forkhead box I3)
- FUT8 (fucosyltransferase 8)
- FZR1 (fizzy and cell division cycle 20 related 1)
- GALNT1 (polypeptide N-acetylgalactosaminyltransferase 1)
- GJD2 (gap junction protein delta 2)
- GLS (glutaminase)
- GRIK2 (glutamate ionotropic receptor kainate type subunit 2)
- HELT (helt bHLH transcription factor)
- HEY2 (hes related family bHLH transcription factor with YRPW motif 2)
- HOXA4 (homeobox A4)
- HRH2 (histamine receptor H2)
- HS6ST3 (heparan sulfate 6-O-sulfotransferase 3)
- HSP90AA1 (heat shock protein 90 alpha family class A member 1)
- HSP90AA4P (heat shock protein 90 alpha family class A member 4, pseudogene)
- ITPKA (inositol-trisphosphate 3-kinase A)
- KATNA1 (katanin catalytic subunit A1)
- KCNB1 (potassium voltage-gated channel subfamily B member 1)
- KLHL3 (kelch like family member 3)
- LMAN2 (lectin, mannose binding 2)
- MAP2K1 (mitogen-activated protein kinase kinase 1)
- MEX3A (mex-3 RNA binding family member A)
- MPLKIP (M-phase specific PLK1 interacting protein)
- NAB2 (NGFI-A binding protein 2)
- NDUFB1 (NADH:ubiquinone oxidoreductase subunit B1)
- NDUFS8 (NADH:ubiquinone oxidoreductase core subunit S8)
- NEUROD1 (neuronal differentiation 1)
- NFKBIA (NFKB inhibitor alpha)
- NLK (nemo like kinase)
- NOTUM (notum, palmitoleoyl-protein carboxylesterase)
- NPM3 (nucleophosmin/nucleoplasmin 3)
- NUDT16L1 (nudix hydrolase 16 like 1)
- OLFML3 (olfactomedin like 3)
- OTX2 (orthodenticle homeobox 2)
- PARN (poly(A)-specific ribonuclease)
- PDCD6 (programmed cell death 6)
- PLG (plasminogen)
- PMEPA1 (prostate transmembrane protein, androgen induced 1)
- PMM2 (phosphomannomutase 2)
- PNO1 (partner of NOB1 homolog)
- PPID (peptidylprolyl isomerase D)
- PPP1CB (protein phosphatase 1 catalytic subunit beta)
- PRADC1 (protease associated domain containing 1)
- PTPN9 (protein tyrosine phosphatase non-receptor type 9)
- PYCR1 (pyrroline-5-carboxylate reductase 1)
- RDH10 (retinol dehydrogenase 10)
- RNF182 (ring finger protein 182)
- RPA2 (replication protein A2)
- RPL23 (ribosomal protein L23)
- RPL34 (ribosomal protein L34)
- RPL38 (ribosomal protein L38)
- RPS10 (ribosomal protein S10)
- RPS26 (ribosomal protein S26)
- RPS26P11 (ribosomal protein S26 pseudogene 11)
- RPS3 (ribosomal protein S3)
- RPSA (ribosomal protein SA)
- RPSA2 (ribosomal protein SA 2)
- RRS1 (regulator of ribosome synthesis 1)
- RXRA (retinoid X receptor alpha)
- SELENOF (selenoprotein F)
- SEPHS1 (selenophosphate synthetase 1)
- SF3A1 (splicing factor 3a subunit 1)
- SLC35C1 (solute carrier family 35 member C1)
- SMARCA5 (SNF2 related chromatin remodeling ATPase 5)
- SRD5A2 (steroid 5 alpha-reductase 2)
- STK25 (serine/threonine kinase 25)
- THRB (thyroid hormone receptor beta)
- TIMP3 (TIMP metallopeptidase inhibitor 3)
- TLE5 (TLE family member 5, transcriptional modulator)
- TMEM14A (transmembrane protein 14A)
- TTC9 (tetratricopeptide repeat domain 9)
- UBE2Z (ubiquitin conjugating enzyme E2 Z)
- USH1G (USH1 protein network component sans)
- VAV2 (vav guanine nucleotide exchange factor 2)
- VTI1B (vesicle transport through interaction with t-SNAREs 1B)
- WDFY2 (WD repeat and FYVE domain containing 2)

Gene set: PMC7430827-12864 2020 6933 MOESM6 ESM.xlsx-Sheet1-Additional File 6 Table S6 A List Of 103 Genes Containing Only Non-Synonymous SNPs Of KD AR
Study: PMC7430827
